# MP_PREMATURE_CORONAL_SUTURE_CLOSURE

Organism: Mus musculus
Source: MSigDB 2026.2.Mm, Mammalian Phenotype Ontology

early closure of the coronal suture of the skull

Members (6):
Dusp6, Fgf9, Fgfr1, Fgfr2, Tgfbr1, Twist1

Exact source: MP:0030350
